positive regulation of ruffle assembly
Drosophila melanogaster, Gene Ontology annotations

Any process that activates or increases the frequency, rate or extent of ruffle assembly.

Identifier: GO:1900029
Synonyms: positive regulation of membrane ruffle formation; positive regulation of membrane ruffling; up regulation of membrane ruffle formation; up regulation of membrane ruffling
Parent terms: is a positive regulation of plasma membrane bounded cell projection assembly; is a regulation of ruffle assembly
Regulates: positively regulates ruffle assembly
Aspect: biological process
Evidence codes: IDA direct assay

Genes annotated directly (1):
- PsGEF (Protostome-specific GEF): involved in, IDA PMID:19422675
